# negative regulation of plasminogen activation

Organism: Canis lupus familiaris
Source: Gene Ontology annotations
Aspect: biological process
Evidence codes: IBA biological aspect of ancestor; IEA electronic annotation

Any process that decreases the rate, frequency or extent of plasminogen activation. Plasminogen activation is the process in which plasminogen is processed to plasmin.

Genes annotated directly (4):
- LOC119878767 (glia-derived nexin): involved in, IEA
- THBS1 (thrombospondin 1): involved in, IEA
- SERPINE1 (serpin family E member 1): involved in, IBA; IEA
- SERPINF2 (serpin family F member 2): involved in, IEA

Identifier: GO:0010757
Parent terms: is a regulation of plasminogen activation; is a negative regulation of protein processing
Regulates: negatively regulates plasminogen activation
